Bone pain
Homo sapiens, Enrichr library DisGeNET

Set type: genes associated with a disease
Resource: https://www.disgenet.org

Genes (54):
- AGXT (alanine--glyoxylate aminotransferase)
- AP2S1 (adaptor related protein complex 2 subunit sigma 1)
- ATP7B (ATPase copper transporting beta)
- CA2 (carbonic anhydrase 2)
- CCND1 (cyclin D1)
- CLCN5 (Cl-/H+ antiporter 5)
- CLCN7 (Cl-/H+ antiporter 7)
- CTSK (cathepsin K)
- CYP19A1 (cytochrome P450 family 19 subfamily A member 1)
- CYP27B1 (cytochrome P450 family 27 subfamily B member 1)
- CYP2R1 (cytochrome P450 family 2 subfamily R member 1)
- DKK1 (dickkopf Wnt signaling pathway inhibitor 1)
- DMP1 (dentin matrix acidic phosphoprotein 1)
- ENPP1 (ectonucleotide pyrophosphatase/phosphodiesterase 1)
- EXT1 (exostosin glycosyltransferase 1)
- EXT2 (exostosin glycosyltransferase 2)
- FGF23 (fibroblast growth factor 23)
- FGFR1 (fibroblast growth factor receptor 1)
- GBA1 (glucosylceramidase beta 1)
- GNAS (GNAS complex locus)
- HPGD (15-hydroxyprostaglandin dehydrogenase)
- IDH1 (isocitrate dehydrogenase (NADP(+)) 1)
- IDH2 (isocitrate dehydrogenase (NADP(+)) 2)
- IGFBP3 (insulin like growth factor binding protein 3)
- LEMD3 (LEM domain containing 3)
- LPIN2 (lipin 2)
- MEF2C (myocyte enhancer factor 2C)
- NME1 (NME/NM23 nucleoside diphosphate kinase 1)
- NOTCH2 (notch receptor 2)
- P2RX3 (purinergic receptor P2X 3)
- PHEX (phosphate regulating endopeptidase X-linked)
- PLAU (plasminogen activator, urokinase)
- PSMB8 (proteasome 20S subunit beta 8)
- PTH1R (parathyroid hormone 1 receptor)
- PTPN11 (protein tyrosine phosphatase non-receptor type 11)
- SCARB2 (scavenger receptor class B member 2)
- SLC34A3 (solute carrier family 34 member 3)
- SLCO2A1 (solute carrier organic anion transporter family member 2A1)
- SNX10 (sorting nexin 10)
- SQSTM1 (sequestosome 1)
- TCIRG1 (T cell immune regulator 1, ATPase H+ transporting V0 subunit a3)
- TEK (TEK receptor tyrosine kinase)
- TGFB1 (transforming growth factor beta 1)
- TNFRSF11A (TNF receptor superfamily member 11a)
- TNFSF11 (TNF superfamily member 11)
- TREM2 (triggering receptor expressed on myeloid cells 2)
- TRPS1 (transcriptional repressor GATA binding 1)
- TYROBP (transmembrane immune signaling adaptor TYROBP)
- VCP (valosin containing protein)
- VDR (vitamin D receptor)
- VSNL1 (visinin like 1)
- WNT1 (Wnt family member 1)
- WNT3A (Wnt family member 3A)
- ZNF687 (zinc finger protein 687)
